Organism: Bos taurus
Source: Gene Ontology annotations
Aspect: molecular function
Evidence codes: IBA biological aspect of ancestor; IEA electronic annotation; ISS sequence or structural similarity

Genes annotated directly (3):
- INPP5F (inositol polyphosphate-5-phosphatase F): enables, IBA
- SACM1L: enables, ISS; IBA; IEA
- SYNJ1 (synaptojanin 1): enables, ISS (has input 1,2-dioctanoyl-sn-glycero-3-phospho-(1D-myo-inositol-4-phosphate)(3-)); ISS; ISS (has input 1-phosphatidyl-1D-myo-inositol 4-phosphate(3-)); IEA

GO term: phosphatidylinositol-4-phosphate phosphatase activity
Catalysis of the reaction: a 1,2-diacyl-sn-glycero-3-phospho-(1D-myo-inositol 4-phosphate) + H2O = a 1,2-diacyl-sn-glycero-3-phospho-(1D-myo-inositol) + phosphate.
Identifier: GO:0043812
Synonyms: phosphatidylinositol 4-phosphate phosphatase activity
Parent terms: is a phosphatidylinositol phosphate 4-phosphatase activity; is a phosphatidylinositol monophosphate phosphatase activity
